abnormality of glycolysis
Homo sapiens, Harmonizome dataset HPO Gene-Disease Associations

An abnormality of glycolysis. (Human Phenotype Ontology, HP_0004366)

Link: http://compbio.charite.de/hpoweb/showterm?id=HP:0004366
Set type: phenotype
Association: gene-phenotype associations by mapping disease genes to disease phenotypes
Measurement: association by data aggregation

Genes (9):
PDHX PC UQCRC2 AIFM1 MPC1 GPI BCS1L LDHA ACAT2
